Compound: mephenesin
Species: Homo sapiens
Database: DSigDB
Evidence: text mining of abstracts

Genes named with it (28):
- PTGS1 (prostaglandin-endoperoxide synthase 1): PMID 22934927, 24476483, 21537904, 19755160, 19573602, 20082610
- ROCK1 (Rho associated coiled-coil containing protein kinase 1): PMID 22375910, 21797982, 21797982, 22093899, 23043981, 19751257
- CACNA1S (calcium voltage-gated channel subunit alpha1 S): PMID 21726408, 23278339, 23234371, 23200725, 23200725, 20532450
- ATP8A2 (ATPase phospholipid transporting 8A2): PMID 21924327, 21661033, 22614221, 23008696, 22830928, 21514126
- AGT (angiotensinogen): PMID 24877125, 21122823, 24516108, 24165019, 24165019, 22766583
- PLXNA3 (plexin A3): PMID 22075345, 22049277, 20444021, 22428970, 20979594, 21600275
- ACHE (acetylcholinesterase (Yt blood group)): PMID 21115024, 21430983, 21772691, 20809967, 24749265, 23431890
- CSF2RA (colony stimulating factor 2 receptor subunit alpha): PMID 23528627, 21704179, 20068032, 20433815, 20399768, 21947227
- INS (insulin): PMID 20434492, 24764104, 21394483, 22293289, 22006837, 23837943
- SLC25A20 (solute carrier family 25 member 20): PMID 20857669, 22011924, 24127539, 19962453, 23614282, 23895558
- TNF (tumor necrosis factor): PMID 21276983, 20951221, 20817945, 22006837, 23603524, 19945540
- ARSA (arylsulfatase A): PMID 22858815, 23122973, 23468262, 22428486, 20007792, 23683447
- DDR2 (discoidin domain receptor tyrosine kinase 2): PMID 20005737, 21478894, 22016355, 24507636, 22170850, 22093899
- KNG1 (kininogen 1): PMID 23376828, 23065130, 21613754, 22902525, 23123797, 21537904
- MPO (myeloperoxidase): PMID 20880383, 24707472, 23123797, 21635260, 19945540
- RYR1 (ryanodine receptor 1): PMID 20585812, 19913567, 23959673, 24270550, 24270550
- ISYNA1 (inositol-3-phosphate synthase 1): PMID 22388972, 21612815, 23333814, 23622773, 23726940, 23726940
- VIP (vasoactive intestinal peptide): PMID 20001822, 21914446, 21740972, 22510304, 21659472, 24041922
- COX8C (cytochrome c oxidase subunit 8C): PMID 22615621, 22172524, 22960431, 24561178, 20450253, 21537904
- SLC7A1 (solute carrier family 7 member 1): PMID 20880383, 20805095, 21615722, 21615723, 24781737, 19369049
- AATF (apoptosis antagonizing transcription factor): PMID 20607821, 20392750, 22157200, 24446003, 24446003, 23513742
- EDN1 (endothelin 1): PMID 20036100, 21330936, 24948320, 24697908, 24697908, 24517977
- PDE5A (phosphodiesterase 5A): PMID 23622773, 22093899, 23034509, 23421435, 19912487, 21812935
- VTRNA1-1 (vault RNA 1-1): PMID 22056835, 21967232, 20303522, 20136843, 23667622
- CBL (Cbl proto-oncogene): PMID 20601071, 22429572, 20647690, 20977430, 23008696, 23483194
- AURKB (aurora kinase B): PMID 23421435, 24242011, 23154072, 23154072, 23667622
- FEZF1 (FEZ family zinc finger 1): PMID 23838899, 21143499, 22091288, 22298182, 22793970, 21520596
- DECR1 (2,4-dienoyl-CoA reductase 1): PMID 21635260, 24032351, 21600275, 20977430, 20581086
